Organism: Xenopus tropicalis
Source: Gene Ontology annotations
Aspect: molecular function
Evidence codes: IEA electronic annotation

Genes annotated directly (1):
- usb1 (U6 snRNA biogenesis phosphodiesterase 1): enables, IEA

GO term: poly(U)-specific exoribonuclease activity, producing 3' uridine cyclic phosphate ends
Catalysis of the reaction: a 3'-end uridylyl-uridine-RNA = a 3'-end 2',3'-cyclophospho-uridine-RNA + uridine.
Identifier: GO:1990838
Parent terms: is a 3'-5'-RNA exonuclease activity
